Organism: Schizosaccharomyces pombe
Source: PomBase single-locus phenotype annotations (part 1 of 2)

Genes whose perturbation gives this phenotype (271):
- abo1: abo1delta (deletion, cell growth assay) PMID:26582768
- abz2: abz2::Tn-seq (disruption, Not assayed or wild type, reporter gene assay) PMID:32101745
- ago1: ago1-3A (amino_acid_mutation, Not assayed or wild type, reporter gene assay) PMID:20178743; ago1-F276A (amino_acid_mutation, Not assayed or wild type, Co-immunoprecipitation experiment) PMID:17531816; ago1-D580A (amino_acid_mutation, Not assayed or wild type, reporter gene assay) PMID:20178743; 11 more
- ags1: ags1::Tn-seq (disruption, Not assayed or wild type, reporter gene assay) PMID:32101745
- alp13: alp13delta (deletion, transcript expression level) PMID:19443688
- ani1: ani1::Tn-seq (disruption, Not assayed or wild type, reporter gene assay) PMID:32101745
- ani2: ani2::Tn-seq (disruption, Not assayed or wild type, reporter gene assay) PMID:32101745
- any2: any2::Tn-seq (disruption, Not assayed or wild type, reporter gene assay) PMID:32101745
- arb1: arb1delta (deletion, reporter gene assay) PMID:25274039
- arb2: arb2delta (deletion, reporter gene assay) PMID:25274039; arb2delta (deletion, reporter gene assay) PMID:24240238
- aro1: aro1::Tn-seq (disruption, Not assayed or wild type, reporter gene assay) PMID:32101745
- asf1: asf1-1 (amino_acid_mutation, Not assayed or wild type, reporter gene assay) PMID:21211723
- byr3 (translational activator, zf-CCHC type zinc finger protein): byr3::Tn-seq (disruption, Not assayed or wild type, reporter gene assay) PMID:32101745
- caf1: caf1delta (deletion, reporter gene assay) PMID:28404620
- cat1: cat1delta (deletion, reporter gene assay) PMID:32101745; cat1::Tn-seq (disruption, Not assayed or wild type, reporter gene assay) PMID:32101745
- cbp3: cbp3::Tn-seq (disruption, Not assayed or wild type, reporter gene assay) PMID:32101745
- cbp7: cbp7::Tn-seq (disruption, Not assayed or wild type, reporter gene assay) PMID:32101745
- cbr1: cbr1::Tn-seq (disruption, Not assayed or wild type, reporter gene assay) PMID:32101745
- cdc28 (ATP-dependent RNA helicase Cdc28): prp8-1 (unknown, Not assayed or wild type, reporter gene assay) PMID:18948543
- cdr1 (serine/threonine protein kinase (NIM1 family) Cdr1/Nim1): cdr1::Tn-seq (disruption, Not assayed or wild type, reporter gene assay) PMID:32101745
- cdr2: cdr2::Tn-seq (disruption, Not assayed or wild type, reporter gene assay) PMID:32101745
- cdt2: cdt2delta (deletion, reporter gene assay) PMID:21215368
- chp1: chp1-alpha-mut1 (amino_acid_mutation, Not assayed or wild type, cell growth assay) PMID:22727667; chp1::Tn-seq (disruption, Not assayed or wild type, reporter gene assay) PMID:32101745; chp1delta (deletion, reporter gene assay) PMID:16738311; 14 more
- chp2: chp2-TAP (fusion_or_chimera, Not assayed or wild type, reporter gene assay) PMID:19443688; chp2delta (deletion, transcript expression level) PMID:27738016; chp2delta (deletion, transcript expression level) PMID:19443688; 1 more
- cid12: cid12delta (deletion, reporter gene assay) PMID:16738311; cid12delta (deletion, reporter gene assay) PMID:25274039
- cki3: cki3::Tn-seq (disruption, Not assayed or wild type, reporter gene assay) PMID:32101745
- clr1: clr1delta (deletion, transcript expression level) PMID:26744419; clr1delta (deletion, reporter gene assay) PMID:17289569; clr1delta (deletion, transcript expression level) PMID:19111658; 1 more
- clr2: clr2delta (deletion, reporter gene assay) PMID:17289569; clr2::Tn-seq (disruption, Not assayed or wild type, reporter gene assay) PMID:32101745
- clr3: clr3delta (deletion, transcript expression level) PMID:26744419; clr3delta (deletion, reporter gene assay) PMID:17289569; clr3delta (deletion, transcript expression level) PMID:19111658; 5 more
- clr4: clr4-alpha-mut (amino_acid_mutation, Not assayed or wild type, cell growth assay) PMID:22727667; clr4-F449Y (amino_acid_mutation, Not assayed or wild type, quantitative PCR) PMID:34731638; clr4delta (deletion, transcript expression level) PMID:27738016; 11 more
- clr6: clr6-1 (amino_acid_mutation, Not assayed or wild type, transcript expression level) PMID:19443688; clr6-1 (amino_acid_mutation, Not assayed or wild type, reporter gene assay) PMID:9755190
- cop1: cop1::Tn-seq (disruption, Not assayed or wild type, reporter gene assay) PMID:32101745
- cox1102: cox1102::Tn-seq (disruption, Not assayed or wild type, reporter gene assay) PMID:32101745
- cpc2: cpc2::Tn-seq (disruption, Not assayed or wild type, reporter gene assay) PMID:32101745
- csn1: csn1delta (deletion, transcript expression level) PMID:25274039
- csn2 (COP9/signalosome complex subunit Csn2): csn2delta (deletion, transcript expression level) PMID:25274039
- cul4: cul4-2 (unknown, Not assayed or wild type, reporter gene assay) PMID:16127433; cul4-3 (unknown, Not assayed or wild type, reporter gene assay) PMID:16127433; cul4delta (deletion, reporter gene assay) PMID:16127433
- cwf10: cwf10-1 (amino_acid_mutation, Not assayed or wild type, reporter gene assay) PMID:18948543
- cwf11: cwf11::Tn-seq (disruption, Not assayed or wild type, reporter gene assay) PMID:32101745
- cwf2: cwf2::Tn-seq (disruption, Not assayed or wild type, reporter gene assay) PMID:32101745
- cyc2 (cytochrome c-heme-linkage protein Cyc2): cyc2::Tn-seq (disruption, Not assayed or wild type, reporter gene assay) PMID:32101745
- dbl8: dbl8::Tn-seq (disruption, Not assayed or wild type, reporter gene assay) PMID:32101745
- dcr1: dcr1-5 (amino_acid_mutation, Not assayed or wild type, transcript expression level) PMID:27738016; dcr1delta (deletion, transcript expression level) PMID:27738016; dcr1delta (deletion, reporter gene assay) PMID:12193640; 12 more
- ddb1 (protein Ddb1): ddb1delta (deletion, transcript expression level) PMID:25274039; ddb1delta (deletion, reporter gene assay) PMID:21215368
- dis3: dis3-54 (amino_acid_mutation, Not assayed or wild type, reporter gene assay) PMID:17380189
- dpb3: dpb3-6A (amino_acid_mutation, Not assayed or wild type, reporter gene assay) PMID:29109278; dpb3::Tn-seq (disruption, Not assayed or wild type, reporter gene assay) PMID:32101745; dpb3delta (deletion, reporter gene assay) PMID:29109278
- dpb4: dpb4-deltaHF (partial_amino_acid_deletion, Not assayed or wild type, reporter gene assay) PMID:29109278; dpb4-deltaHF (partial_amino_acid_deletion, Not assayed or wild type, transcript expression level) PMID:29109278; dpb4delta (deletion, reporter gene assay) PMID:33693625; 2 more
- dri1: dri1delta (deletion, reporter gene assay) PMID:33693625
- drp1: drp1::Tn-seq (disruption, Not assayed or wild type, reporter gene assay) PMID:32101745
- dsh1: dsh1delta (deletion, reporter gene assay) PMID:22895252; dsh1::Tn-seq (disruption, Not assayed or wild type, reporter gene assay) PMID:32101745
- dus3: dus3delta (deletion, reporter gene assay) PMID:32101745; dus3::Tn-seq (disruption, Not assayed or wild type, reporter gene assay) PMID:32101745
- elp3: elp3-CC (amino_acid_mutation, Not assayed or wild type, reporter gene assay) PMID:41316862; elp3delta (deletion, reporter gene assay) PMID:41316862
- elp5: elp5delta (deletion, reporter gene assay) PMID:41316862
- enp1: enp1::Tn-seq (disruption, Not assayed or wild type, reporter gene assay) PMID:32101745
- epe1: epe1-H297A (amino_acid_mutation, Overexpression, cell growth assay) PMID:30573453; epe1+ (wild_type, Overexpression, cell growth assay) PMID:30573453; epe1delta (deletion, reporter gene assay) PMID:25274039; 3 more
- ers1: ers1-C62 (amino_acid_mutation, Not assayed or wild type, reporter gene assay) PMID:22474355; ers1delta (deletion, reporter gene assay) PMID:25274039; ers1::Tn-seq (disruption, Not assayed or wild type, reporter gene assay) PMID:32101745
- etr1: etr1::Tn-seq (disruption, Not assayed or wild type, reporter gene assay) PMID:32101745
- faf1: faf1::Tn-seq (disruption, Not assayed or wild type, reporter gene assay) PMID:32101745
- fep1: fep1::Tn-seq (disruption, Not assayed or wild type, reporter gene assay) PMID:32101745
- fft3: fft3delta (deletion, quantitative PCR) PMID:34731638
- fip1: fip1::Tn-seq (disruption, Not assayed or wild type, reporter gene assay) PMID:32101745
- fub2 (PI31 proteasome regulator family protein): fub2::Tn-seq (disruption, Not assayed or wild type, reporter gene assay) PMID:32101745
- fyu1: fyu1::Tn-seq (disruption, Not assayed or wild type, reporter gene assay) PMID:32101745
- gar2: gar2::Tn-seq (disruption, Not assayed or wild type, reporter gene assay) PMID:32101745
- gly1 (threonine aldolase Gly1): gly1::Tn-seq (disruption, Not assayed or wild type, reporter gene assay) PMID:32101745
- grt1: grt1::Tn-seq (disruption, Not assayed or wild type, reporter gene assay) PMID:32101745
- hca4: hca4::Tn-seq (disruption, Not assayed or wild type, reporter gene assay) PMID:32101745
- hht1: hht1-K14R (amino_acid_mutation, Not assayed or wild type, reporter gene assay) PMID:41786738; hht1-K9M (amino_acid_mutation, Not assayed or wild type, reporter gene assay) PMID:27648579
- hht2: hht2-K9M (amino_acid_mutation, Not assayed or wild type, reporter gene assay) PMID:27648579
- hht3: hht3-K9M (amino_acid_mutation, Not assayed or wild type, reporter gene assay) PMID:34010645; hht3-K9M (amino_acid_mutation, Not assayed or wild type, reporter gene assay) PMID:27648579; hht3-K9R (amino_acid_mutation, Not assayed or wild type, reporter gene assay) PMID:41786738
- hip1: hip1delta (deletion, cell growth assay) PMID:20976105; hip1delta (deletion, reporter gene assay) PMID:25274039; hip1delta (deletion, cell growth assay) PMID:16428807
- hip3: hip3delta (deletion, cell growth assay) PMID:20976105; hip3delta (deletion, cell growth assay) PMID:16428807
- hip4: hip4delta (deletion, cell growth assay) PMID:20976105
- hpt1 (xanthine phosphoribosyltransferase): hpt1::Tn-seq (disruption, Not assayed or wild type, reporter gene assay) PMID:32101745; hpt1delta (deletion, reporter gene assay) PMID:32101745
- hrp1 (CENP-A chaperone, CHD family Hrp1): hrp1::Tn-seq (disruption, Not assayed or wild type, reporter gene assay) PMID:32101745; hrp1delta (deletion, reporter gene assay) PMID:15908586; hrp1delta (deletion, reporter gene assay) PMID:25274039
- hsp104: hsp104delta (deletion, reporter gene assay) PMID:25543137
- hsp90: hsp-tev-2 (fusion_or_chimera, Not assayed or wild type, reporter gene assay) PMID:32499408; hsp90-G84C (amino_acid_mutation, Not assayed or wild type, reporter gene assay) PMID:32499408; hsp90-A4 (amino_acid_mutation, Not assayed or wild type, quantitative PCR) PMID:29866182
- hst2: hst2delta (deletion, reporter gene assay) PMID:25274039
- hst4 (histone deacetylase, Sirtuin family, NAD-dependent Hst4): hst4delta (deletion, reporter gene assay) PMID:17446861; hst4delta (deletion, transcript expression level) PMID:10512858
- hta2: hta2::Tn-seq (disruption, Not assayed or wild type, reporter gene assay) PMID:32101745
- idh2: idh2::Tn-seq (disruption, Not assayed or wild type, reporter gene assay) PMID:32101745
- ino80: ino80::Tn-seq (disruption, Not assayed or wild type, reporter gene assay) PMID:32101745
- irc20: irc20::Tn-seq (disruption, Not assayed or wild type, reporter gene assay) PMID:32101745
- iss1: iss1-deltaC38 (partial_amino_acid_deletion, Not assayed or wild type, cell growth assay) PMID:32101745; iss1::Tn-seq (disruption, Not assayed or wild type, reporter gene assay) PMID:32101745
- its8: its8::Tn-seq (disruption, Not assayed or wild type, reporter gene assay) PMID:32101745
- jmj3: jmj3::Tn-seq (disruption, Not assayed or wild type, reporter gene assay) PMID:32101745
- kap104: kap104::Tn-seq (disruption, Not assayed or wild type, reporter gene assay) PMID:32101745
- kap111: kap111::Tn-seq (disruption, Not assayed or wild type, reporter gene assay) PMID:32101745
- kap114: kap114::Tn-seq (disruption, Not assayed or wild type, reporter gene assay) PMID:32101745
- kin1 (MARK/PAR-1 kinase Kin1): kin1::Tn-seq (disruption, Not assayed or wild type, reporter gene assay) PMID:32101745
- knh1: knh1::Tn-seq (disruption, Not assayed or wild type, reporter gene assay) PMID:32101745
- krs1: krs1::Tn-seq (disruption, Not assayed or wild type, reporter gene assay) PMID:32101745
- lem2: lem2delta (deletion, transcript expression level) PMID:26744419
- lid2: lid2-H542A (amino_acid_mutation, Not assayed or wild type, cell growth assay) PMID:18957202; lid2::Tn-seq (disruption, Not assayed or wild type, reporter gene assay) PMID:32101745
- lkh1: lkh1::Tn-seq (disruption, Not assayed or wild type, reporter gene assay) PMID:32101745
- lsd1: lsd1-deltaHMG (partial_amino_acid_deletion, Knockdown, Chromatin immunoprecipitation experiment) PMID:32295063
- lsd2: lsd2-deltaC (partial_amino_acid_deletion, Knockdown, Chromatin immunoprecipitation experiment) PMID:32295063
- mak2: mak2delta (deletion, reporter gene assay) PMID:32101745; mak2::Tn-seq (disruption, Not assayed or wild type, reporter gene assay) PMID:32101745
- mas5: mas5delta (deletion, quantitative PCR) PMID:29866182
- mcl1: cos1-86 (partial_amino_acid_deletion, Not assayed or wild type, reporter gene assay) PMID:18493607; cos1-7 (amino_acid_mutation, Not assayed or wild type, reporter gene assay) PMID:18493607; cos1-17 (amino_acid_mutation, Not assayed or wild type, reporter gene assay) PMID:18493607; 4 more
- mcm2: mcm2-2a (amino_acid_mutation, Not assayed or wild type, reporter gene assay) PMID:38479839; mcm2-G221V (amino_acid_mutation, Not assayed or wild type, reporter gene assay) PMID:39094566
- mcs2: mcs2::Tn-seq (disruption, Not assayed or wild type, reporter gene assay) PMID:32101745
- mdm31: mdm31::Tn-seq (disruption, Not assayed or wild type, reporter gene assay) PMID:32101745
- med1: med1::Tn-seq (disruption, Not assayed or wild type, reporter gene assay) PMID:32101745
- med20: med20delta (deletion, transcript expression level) PMID:25274039; med20::Tn-seq (disruption, Not assayed or wild type, reporter gene assay) PMID:32101745
- mef1: mef1::Tn-seq (disruption, Not assayed or wild type, reporter gene assay) PMID:32101745
- mex67: mex67::Tn-seq (disruption, Not assayed or wild type, reporter gene assay) PMID:32101745
- mit1 (SHREC complex ATP-dependent chromatin remodeller Mit1): mit1::Tn-seq (disruption, Not assayed or wild type, reporter gene assay) PMID:32101745; mit1-K587A (amino_acid_mutation, Not assayed or wild type, reporter gene assay) PMID:17289569; mit1-K587A (amino_acid_mutation, Not assayed or wild type, reporter gene assay) PMID:24662054; 4 more
- mkt1: mkt1delta (deletion, reporter gene assay) PMID:31822915
- mlo2 (ubiquitin protein ligase E3 component mlo2): mlo2::Tn-seq (disruption, Not assayed or wild type, reporter gene assay) PMID:32101745
- mmf2: mmf2::Tn-seq (disruption, Not assayed or wild type, reporter gene assay) PMID:32101745
- mrc1: mrc1::Tn-seq (disruption, Not assayed or wild type, reporter gene assay) PMID:32101745
- mrt4: mrt4::Tn-seq (disruption, Not assayed or wild type, reporter gene assay) PMID:32101745
- msi2: msi2::Tn-seq (disruption, Not assayed or wild type, reporter gene assay) PMID:32101745
- ned1: ned1::Tn-seq (disruption, Not assayed or wild type, reporter gene assay) PMID:32101745
- nhp6: nhp6::Tn-seq (disruption, Not assayed or wild type, reporter gene assay) PMID:32101745
- noc1: noc1::Tn-seq (disruption, Not assayed or wild type, reporter gene assay) PMID:32101745
- noc201: noc201::Tn-seq (disruption, Not assayed or wild type, reporter gene assay) PMID:32101745
- nog1: nog1::Tn-seq (disruption, Not assayed or wild type, reporter gene assay) PMID:32101745
- nop2: nop2::Tn-seq (disruption, Not assayed or wild type, reporter gene assay) PMID:32101745
- nop4: nop4::Tn-seq (disruption, Not assayed or wild type, reporter gene assay) PMID:32101745
- nop58 (U3 snoRNP protein Nop58): nop58::Tn-seq (disruption, Not assayed or wild type, reporter gene assay) PMID:32101745
- nup155: nup155::Tn-seq (disruption, Not assayed or wild type, reporter gene assay) PMID:32101745
- nup45: nup45::Tn-seq (disruption, Not assayed or wild type, reporter gene assay) PMID:32101745
- nur1: nur1delta (deletion, transcript expression level) PMID:26744419
- nxt1: nxt1::Tn-seq (disruption, Not assayed or wild type, reporter gene assay) PMID:32101745
- oga1: oga1::Tn-seq (disruption, Not assayed or wild type, reporter gene assay) PMID:32101745
- pas1: pas1::Tn-seq (disruption, Not assayed or wild type, reporter gene assay) PMID:32101745
- pcf1: pcf1-PIPmut (amino_acid_mutation, Not assayed or wild type, reporter gene assay) PMID:38376141; pcf1-ED* (amino_acid_mutation, Not assayed or wild type, reporter gene assay) PMID:38376141; pcf1-KER* (amino_acid_mutation, Not assayed or wild type, reporter gene assay) PMID:38376141

Phenotype: decreased chromatin silencing at centromere outer repeat
A cellular process phenotype observed in the vegetative growth phase of the life cycle in which chromatin silencing at centromere outer repeat regions is decreased.
Identifier: FYPO:0003412
Synonyms: decreased chromatin silencing at centromere otr; decreased chromatin silencing at centromere outer repeat during vegetative growth; decreased chromatin silencing at centromere outer repeat region; decreased chromatin silencing at centromeric outer repeat region; decreased heterochromatin silencing at centromere outer repeat region; reduced chromatin silencing at centromere outer repeat
Parent terms: is a abnormal chromatin silencing at centromere outer repeat; is a decreased chromatin silencing at centromere
Child terms with annotated genes: decreased chromatin silencing at centromere otr1R (14)
